Organism: Candida dubliniensis CD36
Source: Gene Ontology annotations
Aspect: molecular function
Evidence codes: IEA electronic annotation

Genes annotated directly (1):
- CD36_82230 (cyclin-dependent serine/threonine protein kinase): enables, IEA

GO term: RNA polymerase II CTD heptapeptide repeat S2 kinase activity
Catalysis of the reaction: ATP + RNA polymerase II large subunit CTD heptapeptide repeat (consensus YSPTSPS) = ADP + H+ + RNA polymerase II large subunit phosphoserine (position 2).
Identifier: GO:0140834
Synonyms: RNA polymerase II C-terminal domain S2 kinase activity
Parent terms: is a RNA polymerase II CTD heptapeptide repeat kinase activity
